# butorphanol

Organism: Homo sapiens
Source: DSigDB
Evidence: approved drug, PubChem bioassay activity

Targets (7):
- CYP1A2 (cytochrome P450 family 1 subfamily A member 2)
- CYP3A4 (cytochrome P450 family 3 subfamily A member 4)
- OPRM1 (opioid receptor mu 1): Ki 0.00012 uM; Ki 0.00022 uM; IC50 0.014 uM
- OPRK1 (opioid receptor kappa 1): Ki 0.00012 uM; Ki 0.00022 uM; EC50 0.0029 uM
- CYP2C19 (cytochrome P450 family 2 subfamily C member 19)
- CYP2C9 (cytochrome P450 family 2 subfamily C member 9)
- OPRD1 (opioid receptor delta 1): Ki 0.012 uM
